# ATP metabolic process

Organism: Schizosaccharomyces pombe
Source: Gene Ontology annotations
Aspect: biological process
Evidence codes: IEA electronic annotation

The chemical reactions and pathways involving ATP, adenosine triphosphate, a universally important coenzyme and enzyme regulator.

Genes annotated directly: involved in, IEA (5):
adk1, atp1, atp2, vma1, vma2

Further genes annotated to more specific terms (29):
atp17, gpm1, atp15, gpd3, tdh1, hxk1, atp14, hxk2, inh1, atp7, eno102, atp3, tpi1, pgi1, atp8, atp9, tim11, atp6, atp19, fba1, pgk1, atp16, atp5, atp4, eno101,
atp20, atp18, pyk1, pfk1

Identifier: GO:0046034
Synonyms: ATP metabolism
Parent terms: is a nucleoside triphosphate metabolic process; is a purine ribonucleotide metabolic process; is a purine ribonucleoside triphosphate metabolic process
Child terms with annotated genes: glycolytic process (13); ATP biosynthetic process (18)
